microRNA set: RNA polymerase II preinitiation complex assembly (GO:0051123)
Species: Homo sapiens
Database: miEAA, GO Annotations indirect mature

microRNAs (871):
hsa-let-7a-5p, hsa-let-7b-5p, hsa-let-7c-5p, hsa-miR-100-3p, hsa-miR-100-5p, hsa-miR-101-3p, hsa-miR-103a-3p, hsa-miR-106a-3p, hsa-miR-106a-5p, hsa-miR-106b-5p, hsa-miR-107, hsa-miR-10a-5p, hsa-miR-1180-3p, hsa-miR-1180-5p, hsa-miR-1182, hsa-miR-1197, hsa-miR-1206, hsa-miR-122-5p, hsa-miR-1224-3p, hsa-miR-1226-5p, hsa-miR-1229-3p, hsa-miR-1236-3p, hsa-miR-1236-5p, hsa-miR-124-3p, hsa-miR-1245a,
hsa-miR-1246, hsa-miR-1247-3p, hsa-miR-1252-5p, hsa-miR-1253, hsa-miR-125b-2-3p, hsa-miR-125b-5p, hsa-miR-1260a, hsa-miR-1260b, hsa-miR-1261, hsa-miR-1262, hsa-miR-1266-5p, hsa-miR-1267, hsa-miR-1271-3p, hsa-miR-1273h-5p, hsa-miR-1276, hsa-miR-1277-5p, hsa-miR-1278, hsa-miR-1279, hsa-miR-1283, hsa-miR-1285-3p, hsa-miR-1287-5p, hsa-miR-129-1-3p, hsa-miR-129-2-3p, hsa-miR-129-5p, hsa-miR-1296-5p,
hsa-miR-1297, hsa-miR-1298-3p, hsa-miR-1298-5p, hsa-miR-1304-3p, hsa-miR-1304-5p, hsa-miR-1306-5p, hsa-miR-1307-3p, hsa-miR-130a-3p, hsa-miR-130b-3p, hsa-miR-1324, hsa-miR-134-5p, hsa-miR-1343-3p, hsa-miR-136-5p, hsa-miR-137-3p, hsa-miR-139-5p, hsa-miR-142-3p, hsa-miR-142-5p, hsa-miR-143-5p, hsa-miR-144-3p, hsa-miR-145-5p, hsa-miR-149-3p, hsa-miR-149-5p, hsa-miR-150-5p, hsa-miR-153-3p, hsa-miR-155-5p,
hsa-miR-1587, hsa-miR-15a-5p, hsa-miR-15b-3p, hsa-miR-15b-5p, hsa-miR-16-5p, hsa-miR-17-5p, hsa-miR-181a-5p, hsa-miR-181b-5p, hsa-miR-1827, hsa-miR-185-5p, hsa-miR-186-3p, hsa-miR-186-5p, hsa-miR-188-5p, hsa-miR-18a-3p, hsa-miR-18a-5p, hsa-miR-18b-5p, hsa-miR-190a-3p, hsa-miR-190a-5p, hsa-miR-190b-5p, hsa-miR-191-3p, hsa-miR-1910-3p, hsa-miR-1910-5p, hsa-miR-1914-3p, hsa-miR-1914-5p, hsa-miR-1915-5p,
hsa-miR-192-3p, hsa-miR-192-5p, hsa-miR-193a-3p, hsa-miR-193b-3p, hsa-miR-194-3p, hsa-miR-195-5p, hsa-miR-196a-3p, hsa-miR-196a-5p, hsa-miR-196b-5p, hsa-miR-197-3p, hsa-miR-1976, hsa-miR-199a-3p, hsa-miR-199a-5p, hsa-miR-19a-3p, hsa-miR-19a-5p, hsa-miR-19b-1-5p, hsa-miR-19b-2-5p, hsa-miR-19b-3p, hsa-miR-203b-3p, hsa-miR-204-5p, hsa-miR-205-5p, hsa-miR-2052, hsa-miR-206, hsa-miR-20a-3p, hsa-miR-20a-5p,
hsa-miR-20b-3p, hsa-miR-20b-5p, hsa-miR-21-3p, hsa-miR-21-5p, hsa-miR-211-5p, hsa-miR-2114-5p, hsa-miR-214-3p, hsa-miR-214-5p, hsa-miR-215-5p, hsa-miR-216a-5p, hsa-miR-216b-3p, hsa-miR-216b-5p, hsa-miR-219a-1-3p, hsa-miR-22-3p, hsa-miR-221-3p, hsa-miR-222-3p, hsa-miR-23a-5p, hsa-miR-23b-3p, hsa-miR-23b-5p, hsa-miR-24-3p, hsa-miR-2467-3p, hsa-miR-25-3p, hsa-miR-25-5p, hsa-miR-26a-5p, hsa-miR-26b-3p,
hsa-miR-26b-5p, hsa-miR-27a-3p, hsa-miR-27b-3p, hsa-miR-2861, hsa-miR-298, hsa-miR-299-3p, hsa-miR-29b-3p, hsa-miR-301a-3p, hsa-miR-301b-3p, hsa-miR-302a-3p, hsa-miR-302b-3p, hsa-miR-302c-3p, hsa-miR-302c-5p, hsa-miR-302d-3p, hsa-miR-302e, hsa-miR-302f, hsa-miR-3064-3p, hsa-miR-30a-5p, hsa-miR-30b-3p, hsa-miR-30b-5p, hsa-miR-30c-1-3p, hsa-miR-30c-2-3p, hsa-miR-30c-5p, hsa-miR-30d-5p, hsa-miR-30e-5p,
hsa-miR-3116, hsa-miR-3117-3p, hsa-miR-3118, hsa-miR-3120-3p, hsa-miR-3121-5p, hsa-miR-3122, hsa-miR-3126-3p, hsa-miR-3126-5p, hsa-miR-3130-5p, hsa-miR-3133, hsa-miR-3135a, hsa-miR-3135b, hsa-miR-3136-5p, hsa-miR-3143, hsa-miR-3148, hsa-miR-3153, hsa-miR-3157-3p, hsa-miR-3157-5p, hsa-miR-3160-3p, hsa-miR-3165, hsa-miR-3169, hsa-miR-3174, hsa-miR-3176, hsa-miR-3178, hsa-miR-3184-5p,
hsa-miR-3185, hsa-miR-3187-5p, hsa-miR-3189-3p, hsa-miR-3189-5p, hsa-miR-3190-3p, hsa-miR-3190-5p, hsa-miR-3191-5p, hsa-miR-3199, hsa-miR-32-3p, hsa-miR-32-5p, hsa-miR-3202, hsa-miR-320a-3p, hsa-miR-320e, hsa-miR-323b-3p, hsa-miR-324-3p, hsa-miR-326, hsa-miR-328-3p, hsa-miR-329-3p, hsa-miR-330-3p, hsa-miR-330-5p, hsa-miR-331-3p, hsa-miR-331-5p, hsa-miR-335-3p, hsa-miR-335-5p, hsa-miR-338-5p,
hsa-miR-340-3p, hsa-miR-340-5p, hsa-miR-342-3p, hsa-miR-346, hsa-miR-34a-5p, hsa-miR-34b-3p, hsa-miR-3606-5p, hsa-miR-3609, hsa-miR-3611, hsa-miR-3612, hsa-miR-3613-3p, hsa-miR-3613-5p, hsa-miR-3614-5p, hsa-miR-3616-5p, hsa-miR-3617-3p, hsa-miR-3619-5p, hsa-miR-362-3p, hsa-miR-3620-5p, hsa-miR-3622b-5p, hsa-miR-363-3p, hsa-miR-363-5p, hsa-miR-3648, hsa-miR-3652, hsa-miR-3658, hsa-miR-365a-5p,
hsa-miR-365b-5p, hsa-miR-3663-5p, hsa-miR-3664-3p, hsa-miR-3664-5p, hsa-miR-3666, hsa-miR-3668, hsa-miR-367-3p, hsa-miR-367-5p, hsa-miR-3672, hsa-miR-3675-3p, hsa-miR-3677-5p, hsa-miR-3680-3p, hsa-miR-3688-3p, hsa-miR-3689a-3p, hsa-miR-3689a-5p, hsa-miR-3689b-3p, hsa-miR-3689b-5p, hsa-miR-3689c, hsa-miR-3689d, hsa-miR-3689e, hsa-miR-3689f, hsa-miR-3714, hsa-miR-372-3p, hsa-miR-373-3p, hsa-miR-374b-5p,
hsa-miR-375-3p, hsa-miR-377-5p, hsa-miR-383-3p, hsa-miR-383-5p, hsa-miR-384, hsa-miR-3909, hsa-miR-3913-5p, hsa-miR-3921, hsa-miR-3922-3p, hsa-miR-3924, hsa-miR-3926, hsa-miR-3927-3p, hsa-miR-3929, hsa-miR-3938, hsa-miR-3940-5p, hsa-miR-3941, hsa-miR-3944-5p, hsa-miR-3945, hsa-miR-409-3p, hsa-miR-410-3p, hsa-miR-421, hsa-miR-423-5p, hsa-miR-424-5p, hsa-miR-425-5p, hsa-miR-4252,
hsa-miR-4253, hsa-miR-4257, hsa-miR-4258, hsa-miR-4259, hsa-miR-4264, hsa-miR-4266, hsa-miR-4270, hsa-miR-4271, hsa-miR-4279, hsa-miR-4284, hsa-miR-4287, hsa-miR-4290, hsa-miR-4291, hsa-miR-4295, hsa-miR-4307, hsa-miR-431-5p, hsa-miR-4310, hsa-miR-4311, hsa-miR-4318, hsa-miR-4325, hsa-miR-4327, hsa-miR-4422, hsa-miR-4423-5p, hsa-miR-4425, hsa-miR-4426,
hsa-miR-4430, hsa-miR-4432, hsa-miR-4433a-3p, hsa-miR-4434, hsa-miR-4438, hsa-miR-4439, hsa-miR-4441, hsa-miR-4446-5p, hsa-miR-4455, hsa-miR-4457, hsa-miR-4460, hsa-miR-4465, hsa-miR-4469, hsa-miR-4474-3p, hsa-miR-4478, hsa-miR-448, hsa-miR-4480, hsa-miR-4482-5p, hsa-miR-4484, hsa-miR-4486, hsa-miR-4487, hsa-miR-4491, hsa-miR-4492, hsa-miR-4493, hsa-miR-4495,
hsa-miR-4498, hsa-miR-4505, hsa-miR-4507, hsa-miR-4508, hsa-miR-450a-1-3p, hsa-miR-450b-5p, hsa-miR-4510, hsa-miR-4511, hsa-miR-4513, hsa-miR-4516, hsa-miR-4518, hsa-miR-451b, hsa-miR-452-5p, hsa-miR-4522, hsa-miR-4524a-3p, hsa-miR-4524b-3p, hsa-miR-4529-5p, hsa-miR-4531, hsa-miR-4534, hsa-miR-4537, hsa-miR-454-3p, hsa-miR-455-3p, hsa-miR-4635, hsa-miR-4638-5p, hsa-miR-4640-5p,
hsa-miR-4642, hsa-miR-4643, hsa-miR-4645-5p, hsa-miR-4647, hsa-miR-4649-3p, hsa-miR-4650-3p, hsa-miR-4653-3p, hsa-miR-4653-5p, hsa-miR-4656, hsa-miR-4657, hsa-miR-4659a-3p, hsa-miR-4659b-3p, hsa-miR-466, hsa-miR-4662a-5p, hsa-miR-4662b, hsa-miR-4666b, hsa-miR-4668-5p, hsa-miR-4670-3p, hsa-miR-4671-3p, hsa-miR-4673, hsa-miR-4675, hsa-miR-4676-3p, hsa-miR-4676-5p, hsa-miR-4683, hsa-miR-4684-5p,
hsa-miR-4685-3p, hsa-miR-4686, hsa-miR-4688, hsa-miR-4691-5p, hsa-miR-4694-3p, hsa-miR-4695-5p, hsa-miR-4696, hsa-miR-4701-3p, hsa-miR-4707-3p, hsa-miR-4709-3p, hsa-miR-4713-5p, hsa-miR-4715-3p, hsa-miR-4715-5p, hsa-miR-4719, hsa-miR-4722-3p, hsa-miR-4722-5p, hsa-miR-4724-5p, hsa-miR-4725-3p, hsa-miR-4726-5p, hsa-miR-4727-3p, hsa-miR-4728-5p, hsa-miR-4729, hsa-miR-4731-5p, hsa-miR-4733-3p, hsa-miR-4738-3p,
hsa-miR-4740-3p, hsa-miR-4741, hsa-miR-4742-3p, hsa-miR-4747-3p, hsa-miR-4747-5p, hsa-miR-4749-3p, hsa-miR-4750-3p, hsa-miR-4753-3p, hsa-miR-4755-3p, hsa-miR-4755-5p, hsa-miR-4758-3p, hsa-miR-4759, hsa-miR-4760-3p, hsa-miR-4763-5p, hsa-miR-4765, hsa-miR-4768-3p, hsa-miR-4768-5p, hsa-miR-4771, hsa-miR-4772-3p, hsa-miR-4773, hsa-miR-4775, hsa-miR-4776-3p, hsa-miR-4777-5p, hsa-miR-4779, hsa-miR-4780,
hsa-miR-4786-3p, hsa-miR-4789-3p, hsa-miR-4789-5p, hsa-miR-4793-3p, hsa-miR-4795-5p, hsa-miR-4796-3p, hsa-miR-4797-3p, hsa-miR-4799-5p, hsa-miR-4802-5p, hsa-miR-4803, hsa-miR-484, hsa-miR-485-5p, hsa-miR-486-3p, hsa-miR-488-3p, hsa-miR-491-5p, hsa-miR-495-5p, hsa-miR-497-5p, hsa-miR-498-5p, hsa-miR-499a-3p, hsa-miR-499b-3p, hsa-miR-499b-5p, hsa-miR-5001-5p, hsa-miR-5002-5p, hsa-miR-5006-3p, hsa-miR-5008-5p,
hsa-miR-500a-3p, hsa-miR-500a-5p, hsa-miR-500b-3p, hsa-miR-501-5p, hsa-miR-5011-3p, hsa-miR-5011-5p, hsa-miR-504-3p, hsa-miR-505-3p, hsa-miR-506-3p, hsa-miR-507, hsa-miR-508-5p, hsa-miR-5088-3p, hsa-miR-5089-3p, hsa-miR-5089-5p, hsa-miR-5093, hsa-miR-510-3p, hsa-miR-510-5p, hsa-miR-512-3p, hsa-miR-512-5p, hsa-miR-513a-5p, hsa-miR-513b-5p, hsa-miR-513c-5p, hsa-miR-515-5p, hsa-miR-516a-3p, hsa-miR-516b-3p,
hsa-miR-517-5p, hsa-miR-5189-3p, hsa-miR-5189-5p, hsa-miR-518c-5p, hsa-miR-518d-5p, hsa-miR-518e-5p, hsa-miR-518f-5p, hsa-miR-5190, hsa-miR-5193, hsa-miR-5194, hsa-miR-5196-5p, hsa-miR-519a-3p, hsa-miR-519a-5p, hsa-miR-519b-3p, hsa-miR-519b-5p, hsa-miR-519c-3p, hsa-miR-519c-5p, hsa-miR-519d-3p, hsa-miR-519e-5p, hsa-miR-520a-3p, hsa-miR-520b-3p, hsa-miR-520c-3p, hsa-miR-520c-5p, hsa-miR-520d-3p, hsa-miR-520d-5p,
hsa-miR-520e-3p, hsa-miR-520g-3p, hsa-miR-520h, hsa-miR-522-5p, hsa-miR-523-5p, hsa-miR-524-5p, hsa-miR-526a-5p, hsa-miR-526b-3p, hsa-miR-526b-5p, hsa-miR-532-3p, hsa-miR-542-3p, hsa-miR-543, hsa-miR-545-5p, hsa-miR-548a-3p, hsa-miR-548a-5p, hsa-miR-548aa, hsa-miR-548ab, hsa-miR-548ac, hsa-miR-548ad-5p, hsa-miR-548ae-3p, hsa-miR-548ae-5p, hsa-miR-548ah-3p, hsa-miR-548ah-5p, hsa-miR-548aj-3p, hsa-miR-548ak,
hsa-miR-548am-3p, hsa-miR-548am-5p, hsa-miR-548an, hsa-miR-548ap-3p, hsa-miR-548ap-5p, hsa-miR-548aq-3p, hsa-miR-548aq-5p, hsa-miR-548ar-3p, hsa-miR-548ar-5p, hsa-miR-548as-3p, hsa-miR-548as-5p, hsa-miR-548at-3p, hsa-miR-548at-5p, hsa-miR-548au-5p, hsa-miR-548av-5p, hsa-miR-548ay-3p, hsa-miR-548ay-5p, hsa-miR-548az-3p, hsa-miR-548az-5p, hsa-miR-548b-5p, hsa-miR-548bb-3p, hsa-miR-548bb-5p, hsa-miR-548c-3p, hsa-miR-548c-5p, hsa-miR-548d-3p,
hsa-miR-548d-5p, hsa-miR-548e-3p, hsa-miR-548e-5p, hsa-miR-548f-3p, hsa-miR-548h-3p, hsa-miR-548h-5p, hsa-miR-548i, hsa-miR-548j-3p, hsa-miR-548j-5p, hsa-miR-548k, hsa-miR-548n, hsa-miR-548o-5p, hsa-miR-548s, hsa-miR-548t-3p, hsa-miR-548t-5p, hsa-miR-548v, hsa-miR-548w, hsa-miR-548x-3p, hsa-miR-548y, hsa-miR-548z, hsa-miR-550a-3-5p, hsa-miR-550a-5p, hsa-miR-550b-2-5p, hsa-miR-551b-5p, hsa-miR-557,
hsa-miR-5571-3p, hsa-miR-5571-5p, hsa-miR-5579-5p, hsa-miR-558, hsa-miR-5582-3p, hsa-miR-5584-5p, hsa-miR-5588-3p, hsa-miR-5589-3p, hsa-miR-5589-5p, hsa-miR-559, hsa-miR-5590-3p, hsa-miR-5591-3p, hsa-miR-564, hsa-miR-567, hsa-miR-5680, hsa-miR-5684, hsa-miR-5689, hsa-miR-5690, hsa-miR-5692a, hsa-miR-5692b, hsa-miR-5692c, hsa-miR-5693, hsa-miR-5694, hsa-miR-5696, hsa-miR-5697,
hsa-miR-5698, hsa-miR-5699-5p, hsa-miR-570-3p, hsa-miR-5703, hsa-miR-572, hsa-miR-573, hsa-miR-575, hsa-miR-5787, hsa-miR-579-3p, hsa-miR-583, hsa-miR-589-5p, hsa-miR-590-3p, hsa-miR-596, hsa-miR-603, hsa-miR-6072, hsa-miR-6073, hsa-miR-6076, hsa-miR-6077, hsa-miR-6079, hsa-miR-6086, hsa-miR-6089, hsa-miR-609, hsa-miR-612, hsa-miR-6124, hsa-miR-6127,
hsa-miR-6129, hsa-miR-6130, hsa-miR-6133, hsa-miR-6134, hsa-miR-615-3p, hsa-miR-616-3p, hsa-miR-619-5p, hsa-miR-623, hsa-miR-629-3p, hsa-miR-642a-5p, hsa-miR-647, hsa-miR-6499-3p, hsa-miR-650, hsa-miR-6500-3p, hsa-miR-6501-3p, hsa-miR-6501-5p, hsa-miR-6506-5p, hsa-miR-6507-3p, hsa-miR-6507-5p, hsa-miR-6508-3p, hsa-miR-6508-5p, hsa-miR-6509-5p, hsa-miR-651-3p, hsa-miR-6511a-3p, hsa-miR-6511a-5p,
hsa-miR-6511b-3p, hsa-miR-6512-3p, hsa-miR-6513-5p, hsa-miR-6514-3p, hsa-miR-6515-3p, hsa-miR-6516-5p, hsa-miR-655-5p, hsa-miR-658, hsa-miR-659-3p, hsa-miR-660-3p, hsa-miR-660-5p, hsa-miR-661, hsa-miR-663b, hsa-miR-664a-3p, hsa-miR-664b-3p, hsa-miR-665, hsa-miR-668-3p, hsa-miR-670-5p, hsa-miR-671-5p, hsa-miR-6715b-3p, hsa-miR-6716-5p, hsa-miR-6720-5p, hsa-miR-6727-3p, hsa-miR-6731-5p, hsa-miR-6733-5p,
hsa-miR-6734-5p, hsa-miR-6736-5p, hsa-miR-6738-5p, hsa-miR-6739-3p, hsa-miR-6739-5p, hsa-miR-6741-3p, hsa-miR-6742-3p, hsa-miR-6743-3p, hsa-miR-6743-5p, hsa-miR-6745, hsa-miR-6746-5p, hsa-miR-6747-3p, hsa-miR-6749-3p, hsa-miR-6749-5p, hsa-miR-6752-3p, hsa-miR-6753-5p, hsa-miR-6754-5p, hsa-miR-6757-3p, hsa-miR-6758-5p, hsa-miR-6759-3p, hsa-miR-6760-5p, hsa-miR-6764-3p, hsa-miR-6768-3p, hsa-miR-6769a-5p, hsa-miR-6769b-5p,
hsa-miR-6771-3p, hsa-miR-6771-5p, hsa-miR-6772-5p, hsa-miR-6773-3p, hsa-miR-6776-5p, hsa-miR-6777-5p, hsa-miR-6778-3p, hsa-miR-6779-5p, hsa-miR-6780a-3p, hsa-miR-6780a-5p, hsa-miR-6780b-3p, hsa-miR-6780b-5p, hsa-miR-6783-3p, hsa-miR-6783-5p, hsa-miR-6784-3p, hsa-miR-6785-5p, hsa-miR-6788-5p, hsa-miR-6791-3p, hsa-miR-6792-3p, hsa-miR-6792-5p, hsa-miR-6793-3p, hsa-miR-6795-3p, hsa-miR-6797-3p, hsa-miR-6799-5p, hsa-miR-6800-5p,
hsa-miR-6807-5p, hsa-miR-6808-5p, hsa-miR-6809-3p, hsa-miR-6811-3p, hsa-miR-6812-3p, hsa-miR-6824-3p, hsa-miR-6827-3p, hsa-miR-6828-5p, hsa-miR-6829-3p, hsa-miR-6829-5p, hsa-miR-6831-5p, hsa-miR-6833-3p, hsa-miR-6833-5p, hsa-miR-6834-5p, hsa-miR-6835-3p, hsa-miR-6838-3p, hsa-miR-6838-5p, hsa-miR-6839-3p, hsa-miR-6840-3p, hsa-miR-6842-3p, hsa-miR-6844, hsa-miR-6847-3p, hsa-miR-6849-3p, hsa-miR-6851-5p, hsa-miR-6852-3p,
hsa-miR-6852-5p, hsa-miR-6853-3p, hsa-miR-6855-3p, hsa-miR-6856-5p, hsa-miR-6857-3p, hsa-miR-6858-3p, hsa-miR-6860, hsa-miR-6861-5p, hsa-miR-6862-3p, hsa-miR-6862-5p, hsa-miR-6864-3p, hsa-miR-6866-3p, hsa-miR-6866-5p, hsa-miR-6867-3p, hsa-miR-6873-5p, hsa-miR-6875-3p, hsa-miR-6875-5p, hsa-miR-6878-5p, hsa-miR-6883-5p, hsa-miR-6884-5p, hsa-miR-6888-5p, hsa-miR-6889-3p, hsa-miR-6889-5p, hsa-miR-6890-3p, hsa-miR-6891-3p,
hsa-miR-6893-5p, hsa-miR-7-5p, hsa-miR-7106-5p, hsa-miR-7109-3p, hsa-miR-7111-3p, hsa-miR-7113-3p, hsa-miR-7113-5p, hsa-miR-7114-3p, hsa-miR-7114-5p, hsa-miR-7151-3p, hsa-miR-7152-3p, hsa-miR-7156-3p, hsa-miR-7157-5p, hsa-miR-7158-3p, hsa-miR-7160-5p, hsa-miR-7162-3p, hsa-miR-7162-5p, hsa-miR-744-3p, hsa-miR-744-5p, hsa-miR-7515, hsa-miR-761, hsa-miR-762, hsa-miR-766-3p, hsa-miR-766-5p, hsa-miR-767-5p,
hsa-miR-7703, hsa-miR-7705, hsa-miR-7844-5p, hsa-miR-7847-3p, hsa-miR-7852-3p, hsa-miR-7855-5p, hsa-miR-7975, hsa-miR-7977, hsa-miR-8052, hsa-miR-8054, hsa-miR-8055, hsa-miR-8060, hsa-miR-8062, hsa-miR-8067, hsa-miR-8076, hsa-miR-8079, hsa-miR-8080, hsa-miR-8082, hsa-miR-8083, hsa-miR-8085, hsa-miR-8485, hsa-miR-874-3p, hsa-miR-877-3p, hsa-miR-877-5p, hsa-miR-887-5p,
hsa-miR-889-3p, hsa-miR-890, hsa-miR-892b, hsa-miR-892c-3p, hsa-miR-9-5p, hsa-miR-921, hsa-miR-922, hsa-miR-92a-1-5p, hsa-miR-92a-3p, hsa-miR-92b-3p, hsa-miR-93-5p, hsa-miR-935, hsa-miR-939-3p, hsa-miR-940, hsa-miR-942-5p, hsa-miR-943, hsa-miR-95-5p, hsa-miR-9500, hsa-miR-96-3p, hsa-miR-96-5p, hsa-miR-98-5p
